Organism: Homo sapiens
Source: Harmonizome dataset HMDB Metabolites of Enzymes
Set type: metabolite
Association: protein-metabolite associations by manual literature curation
Measurement: association by literature curation

Genes (34):
- DGAT1 (diacylglycerol O-acyltransferase 1)
- CPT1A (carnitine palmitoyltransferase 1A)
- APOB (apolipoprotein B)
- MOGAT1 (monoacylglycerol O-acyltransferase 1)
- LIPF (lipase F, gastric type)
- PNLIPRP1 (pancreatic lipase related protein 1)
- LIPE (lipase E, hormone sensitive type)
- PNLIP (pancreatic lipase)
- APOE (apolipoprotein E)
- APOA1 (apolipoprotein A1)
- DGAT2 (diacylglycerol O-acyltransferase 2)
- CD36 (CD36 molecule (CD36 blood group))
- CEL (carboxyl ester lipase)
- PLB1 (phospholipase B1)
- LIPA (lipase A, lysosomal acid type)
- LPL (lipoprotein lipase)
- MOGAT3 (monoacylglycerol O-acyltransferase 3)
- APOA4 (apolipoprotein A4)
- MGLL (monoglyceride lipase)
- LIPG (lipase G, endothelial type)
- PNPLA4 (patatin like domain 4, phospholipase and triacylglycerol lipase)
- PNLIPRP2 (pancreatic lipase related protein 2 (gene/pseudogene))
- APOA5 (apolipoprotein A5)
- PNPLA3 (patatin like domain 3, 1-acylglycerol-3-phosphate O-acyltransferase)
- SLC27A1 (solute carrier family 27 member 1)
- MTTP (microsomal triglyceride transfer protein)
- CETP (cholesteryl ester transfer protein)
- CPT2 (carnitine palmitoyltransferase 2)
- CPT1B (carnitine palmitoyltransferase 1B)
- CES1 (carboxylesterase 1)
- LIPC (lipase C, hepatic type)
- APOC3 (apolipoprotein C3)
- P4HB (prolyl 4-hydroxylase subunit beta)
- MOGAT2 (monoacylglycerol O-acyltransferase 2)

Set: TG(18:0/20:2n6/18:1(11Z))
Link: http://www.hmdb.ca/metabolites/HMDB45133
